positive regulation of interleukin-21 production
Rattus norvegicus, Gene Ontology annotations

Any process that activates or increases the frequency, rate, or extent of interleukin-21 production.

Identifier: GO:0032745
Synonyms: positive regulation of IL-21 production; up regulation of interleukin-21 production; up-regulation of interleukin-21 production; upregulation of interleukin-21 production
Parent terms: is a positive regulation of cytokine production; is a regulation of interleukin-21 production
Regulates: positively regulates interleukin-21 production
Aspect: biological process
Evidence codes: ISO sequence orthology; ISS sequence or structural similarity

Genes annotated directly (2):
- Foxp1 (forkhead box P1): involved in, ISO
- Il6 (interleukin 6): involved in, ISS; ISO
